Organism: Caenorhabditis elegans
Source: WormEnrichr library GO Biological Process AutoRIF
Set type: genes linked to the term through PubMed papers that mention both

Genes (54):
- daf-3 (Smad protein daf-3)
- dsh-2 (DiSHevelled related)
- sys-1 (Beta-catenin homolog sys-1)
- hsp-4 (Endoplasmic reticulum chaperone BiP homolog;Heat shock 70 kDa protein D)
- rog-1 (IRS-type PTB domain-containing protein)
- let-23 (Receptor tyrosine-protein kinase let-23;receptor protein-tyrosine kinase)
- lin-3 (EGF-like domain-containing protein;Protein lin-3)
- puf-3 (PUM-HD domain-containing protein)
- egl-5 (Homeobox protein egl-5)
- daf-12 (Nuclear hormone receptor HR3;Nuclear hormone receptor family member daf-12)
- fpn-1.1 (Solute carrier family 40 member)
- gap-1 (C2 domain-containing protein;GTPase Activating Protein family;Ras GTPase-activating protein gap-1)
- tir-1 (ADP-ribosyl cyclase/cyclic ADP-ribose hydrolase;NAD(+) hydrolase tir-1;Sterile alpha and TIR motif-containing protein 1)
- let-60 (Ras protein let-60)
- ced-3 (Cell death protein 3 subunit p17)
- daf-16 (Forkhead box protein O)
- daf-5 (Ski protein homolog)
- apr-1 (Adenomatous polyposis coli protein;Adenomatous polyposis coli protein-related protein 1)
- aakg-1 (CBS domain-containing protein)
- aakg-4 (CBS domain-containing protein)
- pdk-1 (3-phosphoinositide-dependent protein kinase 1)
- aakb-1 (5'-AMP-activated protein kinase subunit beta-1)
- ced-9 (Apoptosis regulator ced-9)
- mpk-1 (Mitogen-activated protein kinase mpk-1)
- unc-53 (Adapter protein unc-53;Calponin-homology (CH) domain-containing protein)
- sma-6 (Serine/threonine-protein kinase receptor sma-6)
- age-1 (Phosphatidylinositol 3-kinase age-1)
- wrm-1 (Armadillo repeat-containing protein wrm-1)
- aakg-5 (CBS domain-containing protein)
- daf-2 (Insulin-like receptor subunit beta;Protein kinase domain-containing protein;receptor protein-tyrosine kinase)
- dop-3 (Dopamine receptor 3)
- lgg-1 (Protein lgg-1)
- vab-3 (Paired box protein 6 homolog)
- swsn-4 (SWI/SNF chromatin remodeling complex core catalytic subunit swsn-4)
- sur-2 (Mediator of RNA polymerase II transcription subunit 23)
- sir-2.1 (NAD-dependent protein deacetylase sir-2.1)
- dbl-1 (Protein dbl-1)
- prmt-1 (Protein arginine N-methyltransferase 1)
- snet-1 (Protein snet-1)
- puf-5 (Pumilio domain-containing protein 5)
- arf-6 (ADP-ribosylation factor 6)
- skn-1 (BZIP domain-containing protein;Protein skinhead-1)
- lin-1 (ETS domain-containing protein)
- wwp-1 (E3 ubiquitin-protein ligase wwp-1)
- unc-38 (Acetylcholine receptor subunit alpha-type unc-38)
- ced-4 (Cell death protein 4)
- sma-9 (Transcription factor sma-9)
- hsp-6 (Heat shock protein hsp-6)
- mig-5 (Segment polarity protein dishevelled homolog mig-5)
- rsks-1 (Ribosomal protein S6 kinase beta)
- sek-1 (Dual specificity mitogen-activated protein kinase kinase sek-1)
- egl-1 (Programmed cell death activator egl-1)
- daf-4 (Cell surface receptor daf-4;Serine/threonine-protein kinase receptor;receptor protein serine/threonine kinase)
- glp-1 (glp-1/Notch intracellular domain)

Gene list: positive regulation of signal transduction (GO:0009967)
